GO term: ADP-glucose pyrophosphatase activity
Species: Rattus norvegicus
Database: Gene Ontology annotations
Description: Catalysis of the reaction: ADP-glucose + H2O = AMP + glucose-1-phosphate.
Identifier: GO:0080042
Synonyms: ADP-glucose pyrophosphohydrolase activity
Parent terms: is a ADP-sugar pyrophosphatase activity
Aspect: molecular function
Evidence codes: IEA electronic annotation; ISO sequence orthology

Genes annotated directly (1):
- Nudt14 (nudix hydrolase 14): enables, IEA; ISO
